small molecule binding (GO:0036094)
Homo sapiens, miEAA, GO Annotations indirect mature

microRNAs (531):
hsa-miR-4535, hsa-miR-1255a, hsa-miR-1193, hsa-miR-548at-5p, hsa-miR-6826-3p, hsa-miR-20a-5p, hsa-miR-181b-5p, hsa-miR-4666a-5p, hsa-miR-4735-3p, hsa-miR-4793-3p, hsa-miR-616-5p, hsa-miR-6766-3p, hsa-miR-548aa, hsa-miR-30a-5p, hsa-miR-548az-3p, hsa-miR-25-3p, hsa-miR-143-3p, hsa-miR-221-3p, hsa-miR-6504-3p, hsa-miR-6732-3p, hsa-miR-4470, hsa-miR-6780b-5p, hsa-miR-6089, hsa-miR-4516, hsa-miR-1255b-5p,
hsa-miR-4483, hsa-miR-27a-3p, hsa-miR-1238-3p, hsa-miR-135b-5p, hsa-miR-320b, hsa-miR-659-5p, hsa-miR-200a-5p, hsa-miR-3928-3p, hsa-miR-8075, hsa-miR-4477a, hsa-miR-4756-5p, hsa-miR-4465, hsa-miR-655-5p, hsa-miR-6756-5p, hsa-miR-4782-3p, hsa-miR-940, hsa-miR-1292-3p, hsa-miR-3173-5p, hsa-miR-615-5p, hsa-miR-765, hsa-miR-4255, hsa-miR-141-3p, hsa-miR-548a-3p, hsa-miR-128-3p, hsa-miR-4438,
hsa-miR-889-3p, hsa-miR-6735-3p, hsa-miR-4439, hsa-miR-218-5p, hsa-miR-486-3p, hsa-miR-8060, hsa-miR-494-5p, hsa-miR-548c-3p, hsa-miR-6864-5p, hsa-miR-3678-3p, hsa-miR-100-5p, hsa-miR-19b-3p, hsa-miR-512-3p, hsa-miR-6883-5p, hsa-miR-6888-3p, hsa-miR-6512-3p, hsa-miR-648, hsa-miR-526b-3p, hsa-miR-6780a-5p, hsa-miR-7162-5p, hsa-miR-7704, hsa-miR-125b-5p, hsa-miR-548ay-3p, hsa-miR-20b-5p, hsa-miR-8054,
hsa-miR-34b-3p, hsa-miR-631, hsa-miR-518c-3p, hsa-miR-6887-5p, hsa-miR-6857-3p, hsa-miR-6893-5p, hsa-miR-5583-3p, hsa-miR-6792-3p, hsa-miR-4796-3p, hsa-miR-3133, hsa-miR-6745, hsa-miR-6887-3p, hsa-miR-922, hsa-miR-21-5p, hsa-miR-17-5p, hsa-miR-890, hsa-miR-548x-5p, hsa-miR-582-5p, hsa-miR-423-5p, hsa-miR-3944-5p, hsa-miR-556-3p, hsa-miR-6857-5p, hsa-miR-18a-3p, hsa-miR-6514-5p, hsa-miR-5000-5p,
hsa-miR-580-3p, hsa-miR-4653-3p, hsa-miR-4280, hsa-miR-1252-5p, hsa-miR-144-3p, hsa-miR-4641, hsa-miR-4434, hsa-miR-3179, hsa-miR-4695-5p, hsa-miR-5189-5p, hsa-miR-6088, hsa-miR-410-5p, hsa-miR-505-5p, hsa-miR-4519, hsa-miR-6830-5p, hsa-miR-548aj-5p, hsa-miR-6840-3p, hsa-miR-29b-3p, hsa-miR-5697, hsa-miR-4279, hsa-miR-4534, hsa-miR-142-3p, hsa-miR-4292, hsa-miR-203a-5p, hsa-miR-6849-5p,
hsa-miR-122-3p, hsa-miR-6749-3p, hsa-miR-7154-5p, hsa-miR-214-5p, hsa-miR-4694-3p, hsa-miR-7107-5p, hsa-miR-3192-5p, hsa-miR-106a-5p, hsa-miR-7856-5p, hsa-miR-4513, hsa-miR-4659b-3p, hsa-miR-155-5p, hsa-miR-4725-3p, hsa-miR-371b-5p, hsa-miR-802, hsa-miR-4729, hsa-miR-874-5p, hsa-miR-3174, hsa-miR-7-5p, hsa-miR-27b-3p, hsa-miR-1-3p, hsa-miR-548ap-3p, hsa-miR-2115-5p, hsa-miR-550b-3p, hsa-miR-26a-5p,
hsa-miR-548j-3p, hsa-miR-5194, hsa-miR-6500-3p, hsa-miR-484, hsa-miR-548at-3p, hsa-miR-6807-5p, hsa-miR-302c-3p, hsa-miR-3679-3p, hsa-miR-4699-5p, hsa-miR-6744-5p, hsa-miR-29b-1-5p, hsa-miR-508-5p, hsa-miR-4671-3p, hsa-miR-101-3p, hsa-miR-4324, hsa-miR-4306, hsa-miR-552-3p, hsa-miR-181c-5p, hsa-miR-3689b-3p, hsa-miR-7155-5p, hsa-miR-548h-3p, hsa-miR-1303, hsa-miR-508-3p, hsa-miR-520f-3p, hsa-miR-1321,
hsa-miR-192-5p, hsa-miR-3154, hsa-miR-2682-5p, hsa-miR-30e-3p, hsa-miR-30a-3p, hsa-miR-3148, hsa-miR-323b-5p, hsa-miR-186-5p, hsa-miR-4763-5p, hsa-miR-3177-5p, hsa-miR-7162-3p, hsa-miR-424-3p, hsa-miR-5585-5p, hsa-miR-210-3p, hsa-miR-548ah-3p, hsa-miR-3136-5p, hsa-miR-4682, hsa-miR-4770, hsa-miR-30d-3p, hsa-miR-6081, hsa-let-7a-5p, hsa-miR-504-3p, hsa-miR-6760-5p, hsa-miR-668-3p, hsa-miR-4732-3p,
hsa-miR-4426, hsa-miR-224-3p, hsa-miR-193b-3p, hsa-miR-1185-5p, hsa-miR-1273h-3p, hsa-miR-6785-5p, hsa-miR-5696, hsa-miR-4524a-3p, hsa-miR-6516-5p, hsa-miR-4257, hsa-miR-500a-3p, hsa-miR-122-5p, hsa-miR-544b, hsa-miR-4739, hsa-miR-6884-5p, hsa-miR-3612, hsa-miR-146a-5p, hsa-miR-8071, hsa-miR-612, hsa-miR-4735-5p, hsa-miR-6808-5p, hsa-miR-548f-3p, hsa-miR-33a-3p, hsa-miR-522-3p, hsa-miR-3187-5p,
hsa-miR-222-3p, hsa-miR-1276, hsa-miR-16-1-3p, hsa-miR-548bb-3p, hsa-miR-6795-5p, hsa-miR-6799-5p, hsa-miR-548ae-3p, hsa-miR-7847-3p, hsa-let-7a-2-3p, hsa-miR-4662b, hsa-miR-219a-5p, hsa-miR-4271, hsa-miR-6771-5p, hsa-miR-4727-5p, hsa-miR-8082, hsa-miR-630, hsa-miR-409-3p, hsa-miR-3190-3p, hsa-miR-4802-5p, hsa-miR-216a-5p, hsa-miR-4701-3p, hsa-miR-5693, hsa-miR-4690-5p, hsa-miR-4506, hsa-miR-2467-3p,
hsa-miR-548as-3p, hsa-miR-548aw, hsa-miR-6766-5p, hsa-miR-6749-5p, hsa-miR-335-5p, hsa-miR-4468, hsa-miR-5192, hsa-miR-194-3p, hsa-miR-548aq-3p, hsa-miR-766-3p, hsa-miR-8070, hsa-miR-4435, hsa-miR-5701, hsa-miR-5193, hsa-miR-3614-5p, hsa-miR-516a-3p, hsa-miR-7515, hsa-miR-512-5p, hsa-miR-4446-5p, hsa-miR-4490, hsa-miR-767-5p, hsa-miR-876-5p, hsa-miR-4762-3p, hsa-miR-942-5p, hsa-miR-4743-3p,
hsa-miR-127-5p, hsa-miR-125a-5p, hsa-miR-4766-5p, hsa-miR-6738-5p, hsa-miR-5190, hsa-miR-665, hsa-miR-4531, hsa-miR-3613-3p, hsa-miR-3936, hsa-miR-519d-3p, hsa-miR-548k, hsa-miR-4768-3p, hsa-miR-6795-3p, hsa-miR-1293, hsa-miR-340-5p, hsa-miR-6779-5p, hsa-miR-711, hsa-miR-5703, hsa-miR-1271-5p, hsa-miR-3155a, hsa-miR-449c-5p, hsa-miR-331-3p, hsa-miR-1262, hsa-miR-875-5p, hsa-miR-6860,
hsa-miR-4731-5p, hsa-miR-449b-5p, hsa-miR-301a-3p, hsa-miR-1255b-2-3p, hsa-miR-5196-5p, hsa-miR-455-3p, hsa-miR-200c-3p, hsa-miR-5680, hsa-miR-29c-3p, hsa-miR-6830-3p, hsa-miR-877-3p, hsa-miR-1827, hsa-miR-200b-3p, hsa-miR-153-5p, hsa-miR-106b-5p, hsa-miR-3121-3p, hsa-miR-122b-5p, hsa-miR-6740-5p, hsa-miR-1297, hsa-miR-18a-5p, hsa-miR-4494, hsa-miR-4325, hsa-miR-7160-5p, hsa-miR-181a-5p, hsa-miR-149-3p,
hsa-miR-182-5p, hsa-miR-4537, hsa-miR-548av-5p, hsa-miR-371a-5p, hsa-miR-1298-3p, hsa-miR-124-3p, hsa-miR-485-5p, hsa-miR-7703, hsa-miR-661, hsa-miR-511-5p, hsa-miR-939-3p, hsa-miR-6855-3p, hsa-miR-548au-3p, hsa-miR-196b-5p, hsa-miR-6816-3p, hsa-miR-548ac, hsa-miR-1273h-5p, hsa-miR-3185, hsa-miR-367-3p, hsa-miR-6086, hsa-miR-1234-3p, hsa-miR-1283, hsa-miR-4777-3p, hsa-miR-3609, hsa-miR-548ah-5p,
hsa-miR-548g-5p, hsa-miR-921, hsa-miR-372-5p, hsa-miR-6511a-5p, hsa-miR-510-5p, hsa-miR-6716-5p, hsa-miR-142-5p, hsa-miR-660-3p, hsa-miR-4778-5p, hsa-miR-34c-5p, hsa-miR-3184-5p, hsa-miR-516b-3p, hsa-miR-134-3p, hsa-miR-3134, hsa-miR-3192-3p, hsa-miR-3689c, hsa-miR-6799-3p, hsa-let-7c-3p, hsa-miR-663a, hsa-miR-425-5p, hsa-miR-6720-5p, hsa-miR-504-5p, hsa-miR-579-3p, hsa-miR-4709-3p, hsa-miR-6741-5p,
hsa-miR-4282, hsa-miR-326, hsa-miR-4775, hsa-miR-335-3p, hsa-miR-9-5p, hsa-miR-3155b, hsa-miR-4645-3p, hsa-miR-6761-5p, hsa-miR-2052, hsa-miR-3679-5p, hsa-let-7g-3p, hsa-miR-548l, hsa-miR-4659a-3p, hsa-miR-101-5p, hsa-miR-510-3p, hsa-miR-5008-5p, hsa-miR-4517, hsa-miR-7114-5p, hsa-miR-373-5p, hsa-miR-18b-5p, hsa-miR-1286, hsa-miR-92a-3p, hsa-miR-432-3p, hsa-miR-30b-3p, hsa-miR-302a-5p,
hsa-miR-6124, hsa-miR-3675-5p, hsa-miR-3160-5p, hsa-miR-548z, hsa-miR-3167, hsa-miR-4758-3p, hsa-miR-135a-3p, hsa-miR-324-3p, hsa-miR-548x-3p, hsa-miR-6748-3p, hsa-miR-3681-5p, hsa-miR-3195, hsa-miR-143-5p, hsa-miR-6861-3p, hsa-miR-548f-5p, hsa-miR-377-5p, hsa-miR-363-3p, hsa-miR-496, hsa-miR-6805-5p, hsa-miR-670-3p, hsa-miR-1250-3p, hsa-miR-1468-3p, hsa-miR-3126-3p, hsa-miR-191-5p, hsa-miR-4647,
hsa-miR-6734-5p, hsa-miR-3661, hsa-miR-4450, hsa-miR-1913, hsa-miR-7150, hsa-miR-3200-5p, hsa-miR-590-3p, hsa-miR-6872-3p, hsa-miR-7151-3p, hsa-miR-873-5p, hsa-miR-4275, hsa-miR-4262, hsa-miR-200a-3p, hsa-miR-664b-3p, hsa-miR-2861, hsa-miR-1910-3p, hsa-miR-4478, hsa-miR-6791-5p, hsa-miR-4499, hsa-miR-4668-5p, hsa-miR-943, hsa-miR-4747-5p, hsa-miR-548e-3p, hsa-miR-215-5p, hsa-miR-3714,
hsa-miR-29a-3p, hsa-miR-548t-3p, hsa-miR-196a-3p, hsa-miR-3929, hsa-miR-1304-5p, hsa-miR-4258, hsa-miR-429, hsa-miR-1200, hsa-miR-4771, hsa-miR-3165, hsa-miR-4302, hsa-miR-3200-3p, hsa-miR-7976, hsa-miR-582-3p, hsa-miR-5590-3p, hsa-miR-1245b-3p, hsa-miR-555, hsa-miR-5001-3p, hsa-miR-185-5p, hsa-miR-4722-5p, hsa-miR-548am-3p, hsa-miR-92b-3p, hsa-miR-4728-5p, hsa-miR-548ar-3p, hsa-miR-20b-3p,
hsa-miR-6746-5p, hsa-miR-548g-3p, hsa-miR-181d-5p, hsa-miR-1914-3p, hsa-miR-4649-3p, hsa-miR-200b-5p, hsa-miR-561-5p, hsa-miR-3689a-3p, hsa-miR-4774-5p, hsa-miR-146b-3p, hsa-miR-4276, hsa-miR-6894-5p, hsa-miR-3911, hsa-miR-492, hsa-miR-650, hsa-miR-19a-3p, hsa-miR-6073, hsa-miR-4463, hsa-miR-4644, hsa-miR-4708-5p, hsa-miR-6880-5p, hsa-miR-363-5p, hsa-miR-26b-5p, hsa-miR-93-5p, hsa-miR-4703-3p,
hsa-miR-299-5p, hsa-miR-4477b, hsa-miR-6499-3p, hsa-miR-6770-5p, hsa-miR-1285-3p, hsa-miR-6783-5p, hsa-miR-4445-5p, hsa-miR-7106-5p, hsa-miR-21-3p, hsa-miR-548aj-3p, hsa-miR-3120-5p, hsa-miR-34b-5p, hsa-miR-34a-5p, hsa-miR-4662a-3p, hsa-miR-6738-3p, hsa-miR-532-5p, hsa-miR-4691-5p, hsa-miR-4776-5p, hsa-miR-548e-5p, hsa-miR-6077, hsa-miR-449a, hsa-miR-3162-5p, hsa-miR-32-5p, hsa-miR-4473, hsa-miR-96-5p,
hsa-miR-548d-3p, hsa-miR-497-5p, hsa-miR-636, hsa-miR-6736-5p, hsa-miR-605-3p, hsa-miR-6774-3p
